Organism: Candida albicans SC5314
Source: Gene Ontology annotations
Aspect: biological process
Evidence codes: IBA biological aspect of ancestor; IEA electronic annotation; IMP mutant phenotype; IPI physical interaction; ISA sequence alignment

Genes annotated directly (3):
- CDC53 (cullin): acts upstream of or within, IMP PMID:22080453; ISA PMID:19270112 | involved in, IBA
- UBC4 (E2 ubiquitin-conjugating protein): acts upstream of or within, IEA
- TIP120 (Tip120p): acts upstream of or within, IMP PMID:22080453; IPI with CGD:CAL0000107 PMID:22080453

Genes annotated directly: involved in, IBA (12):
AMN1, CAALFM_C104960CA, CAALFM_C106200WA, CAALFM_C107220WA, CAALFM_C300380CA, CAALFM_C401470WA, CAALFM_C703140WA, FGR51, GRR1, RAD7, RTT101, SKP1

GO term: SCF-dependent proteasomal ubiquitin-dependent protein catabolic process
The chemical reactions and pathways resulting in the breakdown of a protein or peptide by hydrolysis of its peptide bonds, initiated by the covalent attachment of ubiquitin, with ubiquitin-protein ligation catalyzed by an SCF (Skp1/Cul1/F-box protein) complex, and mediated by the proteasome.
Identifier: GO:0031146
Synonyms: SCF-dependent proteasomal ubiquitin-dependent protein breakdown; SCF-dependent proteasomal ubiquitin-dependent protein catabolism; SCF-dependent proteasomal ubiquitin-dependent protein degradation
Parent terms: is a proteasome-mediated ubiquitin-dependent protein catabolic process
